# hsa-miR-369-3p

Organism: Homo sapiens
Source: Harmonizome dataset TargetScan Predicted Nonconserved microRNA Targets
Set type: microRNA
Association: target gene-microRNA associations predicted using nonconserved miRNA seed sequences
Measurement: association by computational motif search

Genes (519):
SLC4A10 MTREX TAGAP SLC30A5 DSN1 IDI1 SMPDL3A RFPL2 RPL38 KL MCM8 TLL2 RBM26 TBX22 PCDHB15 FAM135A SUPT4H1 TMA16 RFK KCNV1 GNL3 SPICE1 RFPL1 MYOZ2 ZKSCAN3
FBXL3 CHAD C11orf71 TFDP2 MAPK7 ZFR NOM1 RUBCNL APAF1 CYP2C9 BAZ1A ZNF771 ATG10 ALKAL2 ZIC3 ELOVL7 UGT2A3 CYP3A43 AGL ARL5A SRSF2 LDHA MRPS6 SCN8A PAH
DYNC2H1 NCOA1 ZNRF2 ZNF493 FH CFAP418 ASPN LINC02915 RNF103 WNT16 HEMK2 TJP1 ZNF260 COL4A6 CROT DST ARHGAP28 TNFAIP6 S100Z DPH6 TBC1D23 CNTNAP4 DCAF4L1 WFDC13 TAF1
CEP20 DR1 SNRPC GPN3 DPP8 PABIR3 TMEM117 SLC25A5 TCF24 ST3GAL5 FCAMR ELOVL6 TP63 GCNA ITGA4 KNTC1 C7orf57 HTR2C HSD17B13 RASSF5 NCOA4 CPOX SOX30 ZNF568 SLC35F5
TMEM196 PRDM2 VWA5A AIRIM GIT2 CHD6 TXK FMN1 LOC643802 FOXR2 DNAJC12 PLN PPIL4 CADM2 LTV1 LTO1 PDE4B ZNF595 DPP4 WDR3 CSRP3 ZNF90 SPRTN VAV3 RNF141
SLC15A2 WDR44 SLC35D3 TRMT5 IFNG ARHGEF38 ST7 CASP6 SLITRK1 PAQR3 DUS4L PGM2L1 KLB ST7L CKAP2L FNBP4 TMEM87A EXOC1 SSMEM1 ANKRD28 COG7 RCHY1 CD163 ULBP1 ZNF200
ENPP3 ERBIN RNF11 MED10 STARD8 GYPA CENPK ZNF711 TAF1A LSM12 SLC7A11 WSB1 MYC TOR1AIP1 ANKRD34B CNTN3 RALGPS2 CHIC2 NOAZFP PPAT ZNF334 FBXO38 CHSY3 ZNF420 HOOK1
FAM8A1 VPS13A SOX15 FBXO4 CEBPG AGA NPHP4 SIN3A ZNF273 CPLANE1 TRAK1 DCTN6 TMEM252 CXCL8 TRAF6 DYRK2 SEC23A LNX1 VEZT ZBTB49 NETO1 NDNF TMEM68 PIGK PRSS35
IMMP2L PCDHGA11 NWD2 SLC35F1 TXNRD3 ALG6 ITGAV ZNF528 SYTL5 BOLL MPDZ PPP1R3C TAF9 PDSS2 AK9 CARD11 GPATCH2L CAPZA1 NCOR1 KANSL2 SYCP2 PSMA1 NCK2 CCDC112 NUDT12
TC2N NEBL SLAIN2 TXNIP BNIP2 NRAS PLSCR1 LURAP1L ZNF345 CCDC122 PATE4 PREPL CTSO STARD3NL ZNF708 MFAP5 PICALM UBE2V2 SFSWAP TPR CEP41 RALGAPA1 FAT4 PEX2 CXADR
RAB39A OAS1 BMPR1B PSPH TYW1B CDC20B NUGGC SYT4 VNN2 RAB6D KLHL1 ADAM18 TVP23C TVP23B ING1 SETDB1 GPR84 ABHD10 SOCS4 ATP5PB ATP7A MPPED1 RIMOC1 ACSL3 SYNJ1
ZBTB6 SRSF7 TYW1 ZNF436 TBC1D9 RFFL PPM1B EID2B ETFA UCHL5 MMP10 UCHL3 PDE8B AIDA SPIN1 ABCD3 RC3H1 GPRIN3 MMUT LRRC40 PRR20D BRCA2 IQCK SLC1A2 HOXD8
PRR20C PRR20B DENND1B FSD1L ZKSCAN8 SARAF PHOSPHO2-KLHL23 ABCC6 PRR20A TRMT112 IRAK1BP1 CPXCR1 FZD6 SNX31 EIF3L GCA LYZ ATAD5 ONECUT2 PRR20E STK4 MSR1 LRRC17 C2orf15 FDXACB1
PTPN22 KLHL23 RBMX FBLN5 PPM1A RNFT1 TIFA ALS2 RHOU TMEM165 ZCCHC13 TBC1D8B SGO2 NDUFA5 EME1 MAPK9 IPMK RNGTT DBR1 ZNF770 GREM1 DAZ4 METTL8 PROM2 MBD2
DAZ1 DAZ2 NSMCE3 DAZ3 DAZL KCTD8 LUZP2 AGGF1 ACSL1 ZNF236 PLG MZT1 EXOSC3 ZC3H13 FAM217B SGPP1 ADD3 RAB20 PDS5B TMEM59 MITD1 RO60 ATAT1 ZNF492 GFOD1
SLC26A4 DMAC1 NUDT21 TMOD1 UBAP1L AK7 PCDHGB7 SAMD8 SLC12A8 EXOSC6 PRKN ASCC1 MAP4K5 NEUROD6 GPX7 CAV1 CD2AP NAAA HIF3A PDK3 SLC28A3 ZFAND4 FAM161A ACSS3 ZC2HC1A
NCK1 EXOG RHOJ TUT4 PLEKHA8 CALU IRS1 GATA6 KCNA1 PF4V1 IL17C ARL6IP1 USP49 KDR YAF2 SKA3 GJC1 SMNDC1 SLC19A3 SETX FMO4 SAMD12 RNF180 VSIG10 ANGEL2
LMNTD1 SLC35A1 SPARCL1 OTUD6B RPS6KB1 CORO2A NANP SSTR1 MBLAC2 APCS RPAP3 COQ7 THAP5 DDX21 BNIP3 PIGH ZNF850 HS3ST3A1 REC114 HEATR5B GLRX5 RAD51B CR1 PMS1 NRP2
CACNB2 CA13 PAPPA2 KMO STAM2 KHDRBS2 PASK SLC25A4 F2RL1 PLGLB1 ANO6 FYRD1 PLGLB2 ZNF547 RPS17 NEMP2 ZFYVE16 ACP3 HSDL1 WBP4 CAMLG SNX10 HCN1 ANGPT1 GTPBP10
LTBP1 HERC4 ERLIN2 ENO4 OTUD1 GPRASP3 SLC25A27 ZC3HAV1 NAA16 COG5 LINC02877 USP53 PDP1 RCAN1 SRSF10 RBM41 CCDC144NL VIPR1 BRWD3 KYNU CCDC34 ARPP19 KIF16B SPRYD7 SLFN12
MCUR1 DMD C22orf46P RIMKLB DDHD2 SCAF11 SHROOM2 MSI2 NF1 FGF7 MAP2 FRK PALLD ZNF519 DLG1 FCF1 CHORDC1 RBPJ PRR23A

Link: http://www.targetscan.org/cgi-bin/targetscan/vert_70/targetscan.cgi?mirg=hsa-miR-369-3p
